Gene set: MP:0003014 abnormal kidney medulla morphology
Species: Mus musculus
Database: Enrichr library MGI Mammalian Phenotype 2017
Set type: genes associated with a phenotype

Genes (12):
- Fgf10 (fibroblast growth factor 10)
- Kl (klotho)
- Aqp2 (aquaporin 2)
- Hsd17b2 (hydroxysteroid (17-beta) dehydrogenase 2)
- Gpc3 (glypican 3)
- Ace (angiotensin I converting enzyme)
- Aprt (adenine phosphoribosyl transferase)
- Bcl2 (B cell leukemia/lymphoma 2)
- REN
- Esrrg (estrogen-related receptor gamma)
- Pbx1 (pre B cell leukemia homeobox 1)
- Rhcg (Rh family C glycoprotein)
